melanoma (part 3 of 3)
Mus musculus, Rat Genome Database disease ontology annotations

A cell type cancer that has material basis in abnormally proliferating cells derives from melanocytes which are found in skin, the bowel and the eye.

Identifier: DOID:1909
Synonyms: Malignant Melanoma; malignant melanomas; Malignant Melanoma, Somatic; melanomas; naevocarcinoma
Parent terms: is a cell type cancer; is a Nevi and Melanomas
Child terms with annotated genes: melanoma and neural system tumor syndrome (1); amelanotic melanoma (1); uveal melanoma (797); familial melanoma (13); skin melanoma (57); Skin/Hair/Eye Pigmentation, Variation In, 3 (1); Experimental Melanoma (23); Melanoma-Pancreatic Cancer Syndrome (1)
Further genes annotated only to more specific terms: 393
Evidence codes: EXP inferred from experiment; IAGP association of genotype and phenotype; IEP expression pattern; IMP mutant phenotype; ISO sequence orthology

Genes annotated directly: ISO from ClinVar, continued:
Adcy7, Sh3pxd2b, Madd, Msl3, Cd44, Nyx, Abhd18, Tbc1d5, Hsd17b10, Kdm6a, Lrig1, Il21r, Pim2, Sec16a, Izumo4, Ftsj3, Pkn3, Plod1, Man2a1, Lat2, Arhgap29, Tmem163, Polr3b, Lig1, Timeless,
Tctn1, Rbms3, Rala, Wwp2, Rad54l, Sptbn4, Trmt1l, Camsap1, Prrg1, Itsn1, Rpa3, Usp48, Csrp2, Lmo7, Tmcc1, Trim33, Smc6, Acsl3, Trappc10, Rfx3, Niban1, Toe1, Sos2, Ptn, Zmiz1,
Tet1, Rnf180, Atosa, Klhl3, Lilrb4b, Rmnd5b, Ppp2r5c, Fcrl5, Telo2, Ptpn9, Timm17a, Cdk17, Astn2, Fn1, Mtmr11, Cnot1, Tbl1xr1, Zfp804b, Ptbp1, Prtg, Mcm4, Prcc, Abca3, Nav2, Slc43a3,
Kremen1, Ppp1r16b, Sema3d, Rhobtb2, Arfgap1, Acss2, Adgre5, Ttc13, Col25a1, Slc17a9, Tbkbp1, Spef2, Eif5b, Ppwd1, Gdi2, Zfp608, Hyou1, Itga11, Virma, Csgalnact1, Esyt1, Insr, Mmaa, Pafah2, Nipsnap1,
Arpc1b, Phc1, Dmrt1, Bace2, Snx27, Itgb4, Zfp639, Epha6, Itga8, Prox2, Gcm1, Rptor, Ebp, Ckb, Supt5, Uspl1, Hps4, Baiap2l2, Fubp3, Tmem147, Spin1, Hcfc1, Stab2, Tmt1a, Rad23a,
Trim68, Hspd1, Hnrnpk, Erg28, Chodl, Mdh1b, Pold1, Elp2, Ptp4a2, Hnrnpdl, Sox30, Pitpnm1, Odf2, Mmp12, Ncapd3, Xylt1, Elovl5, Acad10, Mat1a, Hivep2, Dusp11, Egflam, Adgrg4, Rab3il1, Slc25a3,
Dpp7, Srsf7, Sec23a, Ccdc88a, Cfi, Adam10, Col9a1, Klhl25, Stx8, Mrpl50, Wrnip1, Bace1, Dqx1, Atp10d, Flacc1, Arhgef26, Tnpo3, Nlrp3, Mcoln3, Clasp2, Mtbp, Sap30, Invs, Plcb1, Csmd2,
Itga1, Mcph1, Tmem65, Med25, Hnrnpc, Snhg7, Xrn1, Chl1, Adam8, Frmpd1, Rp1, Ikbkb, Sdcbp, Camta2, Ralgds, Pde3b, Txlnb, Krt27, Akt1s1, Rilp, Wipf1, Pfkl, Zdhhc2, Abcc10, Cd300lb,
Dcps, C1rl, Mtor, Dydc1, Mmadhc, Rxylt1, Gm15013, Muc4, Grik5, Cdh4, Kpna4, Eml3, Cdh5, Msrb2, Frmd4b, G3bp2, Zfp157, Niban2, Cdh17, Slbp, S100a16, Zswim8, Tcp11l2, Ccdc7a, Xpot,
Ssx2ip, Elovl4, Neo1, Tmod2, Csnk1a1, Gorasp2, Nbeal2, Gatad2b, Ddost, Smarca2, Vstm4, Slc39a11, Tm9sf3, Mapk7, Lztfl1, Tnrc6a, Zc3hav1, Atg4c, Stat1, Cd276, Mrc2, D16Ertd472e, Ints11, Tbc1d9, Rnf41,
Ankrd52, Slc72a1, Dnph1, Naip2, Jph4, Cox7a2, Vps39, Caprin1, Jak1, Cr2, Mtss1, Tbl3, Ctnna2, Ing4, Uba1, Gpatch4, Ubald2, Gpr153, Ptpn18, Akr1a1, Zwint, Dnmt3l, Gpr176, Parp4, Tspan4,
Cfap97, Cd109, Thoc2, Polq, Cd81, Mettl21a, Mfn1, Mbd6, Phkb, Nudcd1, Kat6b, Col23a1, Tbc1d22a, Akt3, Tdrkh, Stim2, Ppm1h, Ush2a, Mri1, Tmem255a, Pfkp, Cd4, Thg1l, Fbxo31, Fam234a,
Slc5a11, Cct2, Cwc22, Hao2, Adm, 9430015G10Rik, Kif2c, Abcd2, Slc5a10, Gys1, Kpnb1, Snx14, Rin3, Exoc3l2, Osbpl3, Mab21l3, Hpcal1, Yars2, Otud4, Pcyox1l, Col11a2, Adamts3, Stag3, Cops6, Ptprn,
Cpeb1, Tmem254, Drc4, Kif1b, Glce, Capn5, Inpp1, Plekha4, Mon2, Abhd11, St6gal2, 2310057M21Rik, Tti1, Plekhg1, Aoc2, Traf3ip3, Stox2, Fam120c, Arhgef7, Pfn1, Fnip2, Noxred1, Zbtb44, Cnot2, Dock7,
Fam13c, Spag8, Rasa1, Dnali1, Pkhd1, Il31ra, Gbp3, Psmd9, Tpte, Actb, Syce2, Sparcl1, Fbxw8, Igdcc4, Prps1, Spire1, Yif1a, Nelfe, Smg1, Cd70, Lsg1, Mylk4, Diaph2, Kif24, Ltbp4,
Ext2, Cdk10, Lrpprc, Igsf9b, Selenon, Kifap3, Tbc1d1, Trappc13, Glb1l3, Ttl, Ikzf2, Mis18bp1, Gpc5, Mbtps1, Arhgap10, Mast1, Tle4, Exoc3, Heatr6, Mrps27, Gcdh, Ash1l, Grm8, Prdm14, Asap2,
Ophn1, Ttn, Thbs1, Raf1, Gfus, Parn, Akap11, Ptprc, Dnah5, Fdps, Dot1l, Dse, Clic1, Firrm, Nfkbil1, Kcns1, Acss3, Hmgn3, Bbc3, Aph1b, I830077J02Rik, Snx9, Rps21, Mthfd2l, Cse1l,
Scfd2, Blzf1, Ric1, Slc1a7, Ambra1, Wdr75, Yif1b, Ubxn4, Npr2, Emc3, Cchcr1, Carf, Bmp2, Samd10, Antxr2, Galm, Psmd3, Vps50, Ptprh, Ogfod2, Lrsam1, Ago2, Mkks, Pdgfrb, Foxp2,
Ecm1, Dscam, Nup107, Trim47, Usp7, Tmem214, Ptgis, Rogdi, Efcab6, Tgs1, Ddhd1, Pik3r5, Cfhr1, Mfap4, Fer1l6, Stk26, Stx6, Stard3nl, Parp6, Cdk5rap3, Zfp827, Itm2c, Muc17, Xpnpep1, Zfp28,
Elavl1, Nadk, Rela, Sumo3, Cfap58, Scaf4, Slc15a3, 1700030K09Rik, Gcat, Gabra2, Ipo5, Hspbap1, Fbxo9, Mtmr6, Erbb2, Paip2, Glb1l, Adh5, Col6a3, Rbm45, Llgl1, Hnrnpl, Ythdf2, Map1s, Kdelr1,
Slc44a2, Dnhd1, Hip1, Chtop, Mfsd12, Bnc2, Etfa, Nalcn, Armc2, Slc10a1, Ubxn2a, Myo9b, Kif13b, Ugt3a2, Actr5, Cntnap5a, Kctd17, Podn, Elmo2, Pak4, Aldh9a1, Pif1, 2610008E11Rik, Wdr43, Mcm3ap,
Mmp2, Prdm2, Eif6, Usp47, Gmppb, Pithd1, Dpp9, Trpt1, Ccnl1, Ddx43, Smurf2, Cars1, Ranbp17, Trim24, Mon1a, Rprd1a, Ace, Plekhm2, Dock10, Nrxn1, Patl1, Mcmbp, Sanbr, Ccdc178, Prkcg,
Rab3d, R3hdm2, Spast, 1700031M16Rik, Rbmx2, Gch1, Atn1, Eno2, Lrrc43, Rpusd3, Tmem205, Apbb2, Troap, Hunk, Fbxo32, Inpp5j, Csgalnact2, Tec, Pepd, Cxcl16, Nt5c2, Psap, Alas1, Nfasc, Pik3r4,
Armc6, Lnpep, Abcc8, Plcg1, Septin8, Wdr35, Cnot9, 2700049A03Rik, Slc20a2, Pcgf2, Arhgef11, Atmin, Tufm, Rasgrp4, Dym, Ice1, Exoc6, Il1b, Slc9a8, Tex261, Alg12, Slc4a3, Cercam, Mertk, Atad2,
Rsu1, Usp36, Ftsj1, Cnr1, Nfkb2, Arih2, Casq2, Tenm3, Ctsb, Acot8, Snrnp200, Fap, Zdhhc21, Septin6, Ipo13, Trpc1, Mgat5b, Tln1, Tfe3, Atp6v1c1, Cabin1, Igf2r, Rtca, Lmna, Smarcc1,
Csad, Timm50, Aldh3b3, Llgl2, Ifi27, Tasor2, Chchd5, Rabac1, Mei1, Dcaf11, Cnot4, Scamp2, St8sia5, Dhrs4, Trpm3, Tm2d2, Zzef1, Trim44, Bud23, Ptprj, Cacna2d4, Rasgef1c, Atf7ip, Zfp414, Dnaaf11,
Nadsyn1, Fcrl6, Kmt2c, Icam2, Chid1, Bcar3, Sec24a, Nr5a1, Magi3, Trpc5, Lmln, Coro1a, Zfyve28, Pappa2, Allc, Rpl24, Zmym1, Zfp687, Pnpla6, Rasgrp1, Fmnl2, Nmrk1, Pitpnb, Mcoln2, Ung,
Pglyrp4, Pinx1, Mapk8ip1, Tbx18, Atrnl1, Uvrag, Topbp1, Hr, Dok6, Col16a1, Cenpo, Lax1, Sycp3, Gramd4, Pard3, Krit1, Ccna2, Dennd4b, Mef2c, Impdh2, Napsa, Cntnap3, Tomm40l, Dlgap1, Dennd4a,
Golph3, Adgrd1, Oasl1, Shisa5, Zfp804a, Rdh16, Slx4ip, Csf2rb2, Plxnb3, Phf3, Mapre2, Asph, Tnik, Rnf216, Galnt16, Rnf182, Hnrnpr, Slc4a8, Rnf20, Wars1, Rpl22, Pou2f3, Gtf3c6, Ndufaf2, Slc9a1,
Socs4, Dgcr8, Lancl2, Arsb, Klc1, Pls1, Ahsa1, Il16, Tmem106a, Xrra1, Scaf11, Arhgef12, Flt4, Daxx, Dnajb4, Agtrap, Tpst2, Fbln7, Sema6a, Axin1, Plcb2, Tcf4, Plagl1, Utp6, H2-M3,
Bach2, Fam193a, Nlrc5, Ndst1, Lat, Ppp1r10, Memo1, Kcnk9, Spred3, Itpk1, Gm5901, Trappc2l, Hltf, Zfand5, Cdk11b, Cit, Smg7, Tmem39b, Ddx39a, Arhgef17, Adrm1, Ogfr, Gpn2, Anp32e, Cul2,
Myo6, Blmh, Rbl1, Krt74, Cenph, Ctnnbip1, Strn, Usp9x, Ccne1, Map3k19, Dram1, Nol12, Rabgap1l, Tada1, Sirt1, Lrrc47, Cep250, Pdgfrl, Ccdc9b, Mterf1b, Rasal1, Adamtsl1, Prr12, Pdcd7, Kif6,
Nup54, Mtx2, Kif27, Tmem209, Nemf, Eif4a2, Adpgk, Ralyl, Kctd1, Rfc1, Fbxo25, Cpsf1, Msi2, Cntn6, Tpcn1, Fignl1, Pdlim2, Osbpl6, Diaph3, Cdk14, Syncrip, Shld2, Nr3c1, Slc25a16, Osgin1,
Polr2i, Dlgap4, Nr4a1, Clk3, Exosc8, Frmd6, Cpne9, Alg1, Zkscan3, Mmp16, Tmem248, Slc35c1, Tiam2, Slamf9, Ppp6r3, Slc7a1, Spag9, Bptf, Cadps2, Sox6, Zmat5, Ptar1, S100pbp, Nsd1, Prkcq,
Dis3l2, Neil2, Ankrd22, Atxn1, Rragd, Ipmk, Chfr, Dennd2b, Idnk, Faap100, Kctd15, Rims2, Dennd1a, Mtmr10, Ranbp6, Frg1, Shc4, Ssh1, Uhrf1, Rictor, Elp6, Rnd2, Dcaf6, Ccng2, Dipk1b,
Prpf4b, Parva, Mapk8ip3, Nsun5, Zmynd8, Txndc11, Magi2, Arsk, Ksr2, Ankrd6, Tent4b, Tasor, Agmat, Col4a6, Cotl1, St3gal6, Zfp267, Chst7, Unc45a, Ugcg, Oprd1, Tbxas1, Uba2, Dtx1, Cdh23,
Mtr, Slc67a2, Pikfyve, Gpr156, Capstert, Ssh3, Ess2, Rrp7a, Pms1, Mki67, Cdk8, Mxra8, Armcx3, Apmap, Baz2a, Neu1, Ddx42, Stk10, Eif2ak3, Matcap1, Slc6a6, Mtmr1, Kcnab1, Prkacb, Thumpd2,
Megf6, Acad8, Rplp0, Il2rb, Gpr37l1, Fchsd1, Ddx50, Rfc3, Dchs1, Uggt2, Slc47a1, Dapk1, Hspa8, Cactin, Tspan18, Krt79, Hdac5, Vps13a, Wdr72, Tubgcp6, Cacfd1, Tbc1d8b, Ganc, Gbf1, Ypel1,
Carmil2, Kif21a, Asrgl1, Igf2bp1, Hectd1, Exd1, Fsd2, Rnf14, Ttpal, Per1, Rpl9, Stk36, Mau2, Anapc16, Limch1, Gpr137, Tjp1, Mcm9, Hs1bp3, Nelfcd, Tap1, Usp21, Plag1, Rnf213, Vps18,
Pi4ka, Hnrnpul1, Stat4, Ndufb5, Ddx21, Cct3, Setd2, Btaf1, Psd, Nr2e1, Man1c1, Ptpra, Rab19, Dagla, Sh2d2a, Rmdn3, Gale, Poglut2, L3mbtl1, Ndufa6, Sacm1l, Dzank1, Svep1, Nckipsd, Spn,
Ptpn4, Spns3, Rps6kb2, Tbrg4, Zfp516, Ccdc17, Arfgef3, Tmem245, Tmem116, Ccdc15, Adam21, Ptprs, Wdr83, Ikzf3, D930020B18Rik, Rbm22, Dusp15, Mical2, Caskin2, F13a1, Ubl7, Lhx9, Zfp143, H2-M2, Rbm5,
Phf6, Smpd1, Tspan7, Nckap1l, Apip, Maea, Atp8a1, Ankib1, Ddb1, Phtf1, Ect2, Psmb5, Dpy19l4, Itpkb, Gm32168, Micall1, Fkbp11, Cdkl2, Ift88, Rhbdf1, Gmeb1, Cyth3, Psme3, Cytl1, Zfp3,
Pole2, Fyn, Adipor1, Cachd1, Fam184a, Rnf111, Pdcd4, Pkd1l2, Nbeal1, Dab2ip, Jarid2, Zdhhc3, Prkar2a, Ptgfrn, Dlx5, Tgm1, Ppp1r2, Tm2d3, Tnks2, Gsdmd, Nup58, Vopp1, Pstk, Sv2a, Ercc6l2,
Uty, Rbbp4, Vangl1, Tmem260, Zfp46, Cyp27b1, Bbs4, Slc7a8, Smyd5, Col5a1, Daam2, Alms1, Col17a1, Mtm1, Anxa6, Ntrk2, Hspa4, Mcm8, Asb15, Pask, Pam, Cdc42bpa, Glb1l2, Hells, Mcf2,
Serpina5, Ccdc170, Etv5, Hacd2, Dcaf13, Gabra3, Tfb1m, Shc1, Btnl1, Cenpx, Rmp64, Bop1, Taf1, Ramp1, Mtus2, Mknk2, Prxl2a, Nono, D130043K22Rik, Kcnk2, Il18, Rhbdl3, Dhx36, Cep41, Ddx3x,
Pak2, Espl1, Api5, Nrn1l, Ahi1, Stmn1, Usp42, Akap13, Tbc1d13, Rsph3a, Add3, Iqcc, Ppp6r1, Usp24, Xbp1, Abcb1a, Arsg, Cables1, Gss, Boll, Rad54b, Zfp236, Dsc3, Fry, Wiz,
Usf2, Ttll7, Ambn, Pign, Agl, Ints2, Gk5, Plbd2, Pgap6, Dnase1l1, Prss12, Tyro3, Prpf19, Fyttd1, Mospd3, Zdhhc5, Hcn1, Kdm2b, Htra2, St3gal3, Ubr5, Larp4, Reps2, Phf20l1, Bco1,
Slc52a2, Csmd1, Sipa1l1, Slf1, Grk5, Adap2, Slco3a1, Nox3, Arrb2, Htt, Nckap1, Cgnl1, Cyfip1, Sbf1, Phb1, Wrap53, Drc7, Sfxn3, Ap3d1, Rab4a, Phlpp1, Prdm10, Hsd17b14, Sytl5, Pitrm1,
Rnf19b, Gga1, Ece1, Abca7, Ints15, Btf3, Arpp19, Zfp445, Mettl3, Entrep1, Impdh1, Wasl, Gimap7, Mfap2, Atg2a, Fah, Flt3, Septin2, Zc3h14, Tm7sf3, Matn2, Itk, Itgal, Jam2, Pstpip1,
Pla2r1, Aprt, Espn, Fancm, Dele1, Pdia3, Map4k2, Far2, Steap3, Stk38l, Shank1, Cnnm2, Ak8, Srpra, Sars2, Hspa13, Nsmaf, Orc5, Gpm6b, Tnfrsf4, Exoc6b, Trpm4, Dok7, Col13a1, Cers6,
Nudt7, Kansl1l, Plekhm1, Csnk2b, Sbno1, Itih5, Recql, Zyx, Rrm1, Tatdn3, Stag2, Fxyd3, Fnta, Kcnh1, Prdm1, Tfg, Aasdh, Vwa3b, Mga, Ccdc171, Xist, Rps6, Rbl2, Ror1, Cdca7,
Pttg1ip, Scfd1, Sult1c2, Rock2, Entrep3, Cul4b, Ehd4, Mtfr1l, Arhgap17, Mapk15, Ccdc159, Ssbp3, Mrpl36, Spi1, Skic3, Chd3, Satb1, Klhdc3, Mkrn2, Dram2, Nif3l1, Nars1, Rab7, Slc25a25, Mrps12,
Drg1, Tarbp1, Hexd, Ptpn1, Ttc17, Gramd2b, Ccdc93, Ints9, Pum2, Iqcb1, Pars2, Suco, Astl, Polm, Angptl4, Kctd19, Galnt10, Akap8, Otulin, Pasd1, Aig1, Ptpn14, Npr1, Ube2a, Itgb3,
Casz1, Pml, Nsg2, Eif2b5, Nwd1, Sobp, Acadsb, Grk2, Ncoa7, Clstn1, Tonsl, Wasf3, Tnfrsf1a, Mims2, Cpne5, Cry1, Trmt6, Wdhd1, Edem1, Dlx4, Nhlrc2, Nup214, Ugdh, Yme1l1, Cpsf3,
Ncoa3, Gins3, Vac14, Psen2, Ppm1m, Gga3, Siglec1, Extl1, Prkch, Traf4, Spaca3, Tmem19, Cluh, Arhgap39, Inpp4a, Nr1d1, Ccr2, Slc22a15, Lpcat4, Tmem120b, Tex264, Anln, Btg4, Adcy1, Lamc1,
Mta1, Foxp1, Spata2, Man2a2, Fam149a, Gyg1, Zfp606, Polrmt, Pgbd5, Cntn4, Epas1, Ints8, Atp6v0b, Prune1, Slc18b1, Nt5dc3, Gorasp1, Mtrf1, Prkag2, Chpf2, Ace2, Cd22, Ankzf1, Morf4l1, Laptm5,
Fbxo47, Ank1, Cog4, Il7, Nagpa, Anks1b, Prickle3, Osmr, Gps2, Gnb4, Pcdh1, E2f3, Kmt2b, Zwilch, Mmp17, Aldh1l1, Uba52, St3gal2, Atp2a1, H2-DMb1, Myo18b, Ppfia1, Hsf4, Ttyh3, Phf21b,
Vav2, Mpv17, Gtpbp8, Cox11, Stxbp1, Arid3a, Cdh2, Unc80, Styxl1, Bub1, Rapgef6, Zc3h18, Rxrg, Cacnb3, Nt5c, Nsdhl, Plekhg2, Gzmb, Aplf, Znrd2, Sgo2a, Cast, Asphd2, Arhgef4, Dennd6a,
Klf12, Ino80d, Frem2, Chlsn, Dnah1, Lmf2, Vwa8, Myh10, Fahd1, Oas1g, Ell3, Paox, Nsun4, Tdrd7, Nbas, Tubb4b, Glyr1, Eif3a, Fnip1, Zan, Plrg1, H13, Ccdc142, Cert1, Bicd1,
Acsl4, Nipbl, Cdk19, Cnot3, Slc7a7, Tenm4, Ddhd2, Ythdf1, Msh6, Lemd3, Tfr2, Dnajc6, Itih3, Lta4h, Tmem9, Timd4, Ahcyl2, Ebf1, Tasp1, Ppip5k2, Myh7b, Itgb1bp2, Reps1, Cic, Hspa12a,
Rpl10, Smarcd2, Mto1, Golga3, Atg9a, Cimap1d, Fank1, Rad51ap2, Cd63, Dcun1d1, Dpp10, Ttbk2, Cep192, Capn7, Mme, Slc43a2, Zfp14, Tulp2, Pxk, Stx18, Zfp703, Pdgfb, Rai14, Micall2, Snap29,
Radil, Abi1, Papln, Med15, Trank1, Stard3, Slc2a12, Ermap, Nup210l, Wdr70, Cfap206, Ces4a, Clpb, Tpgs2, Dock5, Med13l, Uvssa, Tshz2, Rtn3, Nmral1, Pkd1, Spib, Slc44a5, Ttf1, Ap3b1,
Pld3, Wdfy2, Rock1, Pigk, Rnf207, Atp11c, Fbf1, Tango6, Atp6ap2, Duox1, Rpl13, Tusc3, Oit3, Hspa9, Cacna1f, Phactr4, Axl, Rab11fip2, Actn1, Tmem87a, Pclaf, Pdk3, Scrib, Cdon, Usp34,
Apoc1, Col9a3, Klhl18, Syt16, Map4k5, Themis2, Baiap3, Trp53bp1, Stx5a, Bcas3, Gria4, Clcnka, Abcc3, Tram1, Iqgap2, Sptbn1, P3h4, Tkt, Pld1, Ltn1, Rars2, Srpk3, Adamts13, Itih6, H2-Eb1,
Col18a1, Peli3, Trpm2, Ptprg, Lfng, Tmem39a, Phf14, Armc5, Galnt15, Supt7l, Zhx2, Zfp592, Galnt17, Cecr2, Snx8, Cdh1, Dpp4, Eif2b2, Psd4, Aspscr1, Mybbp1a, Cd79a, Sgsm2, Ndor1, Eea1,
Ghitm, Cmtm6, Alg13, Axdnd1, Trak1, Plxnd1, Mtdh, Dlgap3, Birc3, Fubp1, Ggnbp2, Spryd7, Hnf4g, Pabpc1l, Tom1, Tmc7, Pacc1, Dmtn, Sf3b2, Cnksr3, Zbtb40, Ect2l, Syngr3, Ephx1, Aass,
Dcaf5, Pcdh15, Nap1l4, Mfsd11, Rpl4, Mtf1, Slc26a7, Clic3, Enox1, Ddo, Hgf, Ptprz1, Rad51, Rbm17, Hnrnpa2b1, Guk1, Hcst, Os9, Il4i1, Plekhh3, Msrb1, Cdo1, Acsbg1, Sdk2, Gfpt1,
Cd48, Gas2l1, Ilf3, Nvl, Cblb, Grin2b, Tmem165, Tfap4, Ano1, Cyfip2, Nckap5, Fgf12, Ube3d, Afdn, Kpna1, Accsl, Aamp, Ppp2r5a, Nup210, Zfp746, Raver2, Prkca, Tbx20, Xrcc1, Plxna1,
Vps35l, Setd7, Gtf2a1, Ikzf1, Tnip2, Trmu, Rasgef1a, Clec4e, Grm2, Mpped2, Guf1, Chst1, Ccdc146, Ticrr, Gsg1, Slc6a8, Ranbp3, Adamtsl5, Tbc1d10a, Tbc1d4, Esf1, Aptx, Dpp3, Padi3, Slc6a18,
Zfp426, Vps13d, Tnfrsf8, Cutc, Mst1r, Kptn, Crebzf, Cmya5, Dao, Banf2, Azin2, Sh3bp1, Fndc4, Polr3e, Acsm5, Fam229b, Col27a1, Bahcc1, Txnrd1, Ptpru, P2rx6, Erc1, Scap, Vat1l, C2cd5,
Art3, Appbp2, Knl1, Aco1, Gtpbp1, Lrrfip2, Cand2, Pja2, Rbm11, L3mbtl2, Bcar1, Tsn, Pcnx3, Pde10a, Psph, Rasgrp2, Cenpl, Dnah3, Zfyve26, Pspc1, Galk1, Ces1d, Nek11, Top3a, Fhip2b,
Pgam5, Gpd1l, Smagp, Nme7, Dnah7b, Cacna1i, Pcnp, Fgfr4, Tmbim6, Dhrs2, Rrp12, Mogat1, Pros1, Fat3, Plec, Serpinf1, St13, Cmtm7, Myg1, Loxl2, Bclaf1, Wdr44, Zbtb8a, Crocc, Ccr7,
Lypd6, Spred1, Apeh, Syp, Synrg, Lef1, Ncapg2, Synj2, Flnb, Traf7, Cul4a, Zmynd19, Fam117a, Dennd2d, Ywhaq, Cuedc2, Pnliprp2, Sestd1, Ppp2ca, Zfp64, Wdr76, Sil1, Slc6a9, Stac, Nell2,
Pum3, Myo3b, Hkdc1, Clec16a, Sec24c, Slc25a53, Arrdc2, Cep68, Zmiz2, Mast4, Taf1a, Ctsk, Ift57, Ctdspl2, Marchf6, Lrp2, Snx16, Ralgapb, Ehd2, Rnf19a, Cacng7, Chmp7, Fzd3, Nr5a2, Arhgef25,
Slc2a8, Taok2, Eaf1, Slc10a3, Gtf3c3, Rps6ka3, Sertad4, Brsk2, Adcy2, Armc8, Mvd, Rgs14, Atg2b, Tmem135, Dhrs11, Icmt, Abi3bp, Trmt1, Cdh19, Il6ra, D8Ertd738e, Pdia5, Ttc3, Chmp2b, Cpa3,
Dynlrb1, Gm32687, Clmn, Map2k3, Elf2, Fli1, Kif4, Sncaip, C2cd2l, Usp50, Golga2, Il4ra, Nbr1, Aldh3a1, Cpvl, Casp6, Ranbp10, Kifc3, Fam162a, Hhipl1, Lrba, Il13ra1, Pdlim3, Ppara, Eif2ak1,
Iqsec2, Nova1, Kcnh3, Evi5, Samd9l, Pik3c3, Uxs1, Necap1, Tspan32, Tnpo1, Ptprn2, Surf4, Pdia4, Zbtb3, Rtn2, Ythdc2, Ncaph, Cpap, Mprip, Rbm10, Kat5, Plxnb2, Naa25, Asic2, Xpo6,
Eif3e, Accs, Rrp9, Gpr158, Dip2b, Pank4, Zfp710, Ube3b, Cpz, Scamp1, Ap1b1, Creb5, Cbfa2t2, Snx19, L1td1, Akap1, Prima1, Reln, Celsr2, Mybl1, Dock1, Afap1, Snx30, Tut7, Mnd1,
Gm41409, Map4k4, Cdca8, Tmem62, Gabpb1, Dock9, Fsip1, Mgst2, Gse1, Kctd7, Decr2, Ube4a, Adamts17, Chuk, Ccdc80, Slc7a10, Zfp346, Nup35, Tbc1d10c, Npas1, Sec31a, Brd8, Lrch3, Rpl23a, Btbd8,
Txn1, Mboat1, Slc39a6, Phldb2, Zfp536, Cacnb1, Nxt2, Sparc, Ndrg3, Sec31b, Plat, Ppp2r1b, Ube4b, Myo1f, Zeb1, Krr1, Rbm26, Grb14, Cdhr3, Scamp4, Fut8, Apba2, Pah, Ankrd45, Tia1,
Hipk2, Xrn2, Necab3, Top6bl, Dzip3, Vps54, Glis1, Impg2, Haghl, Atp6v1h, Trpv4, Actr3b, Abcc4, Smyd3, Pin1, Pitpnm2, Neto1, Pomt2, Cdc37l1, Foxm1, Bltp1, Cd163, Polb, Spag1, Npdc1,
Ly96, Zscan25, Zfp647, Tbc1d2, Med31, Zfp507, Mus81, Dcp1b, Calr, Slc10a7, Tbc1d20, Camk1d, Abcf1, Kitl, Entpd6, Vwf, Gtf2h4, Bco2, St18, Rdx, Rtn4ip1, Fnbp4, Taf9b, Asb17, Tmc6,
Aknad1, Mccc2, Galnt2, Myh13, Pfdn2, Pskh1, Trib2, Nom1, Tymp, Sorbs1, N4bp2l2, Fads1, Xpo7, Ccnq, Nid2, Ltbp3, Ptbp2, Slc12a6, Psmd1, Smarca1, Dpf3, Laptm4a, Dis3l, Ppp1r9a, Ints1,
Slc75a1, Malt1, Angptl6, Rnf145, Skor1, B4galnt3, Tafa4, Frem1, Clpx, Sbspon, Hcrtr2, Parp9, Prss38, St8sia6, Bbs7, Farp1, Emc10, Ncdn, Ammecr1l, Heatr1, Apbb1, Marf1, Ebna1bp2, Arhgap9, Ifrd2,
Frmd3, Zfp692, Stac3, Hoxa3, Ruvbl2, Tafa5, Ppfia2, Arhgef1, Golm1, Mfsd1, Mtf2, Pcbp2, Nol6, Was, Mad1l1, Rhbdl2, Bmf, Rpap1, Supt6, Nol4, Stambpl1, Cep170, Psmb7, Odad2, Dpp8,
Ccdc106, Tpcn2, Ccdc69, Rps7, Opa1, Irf2, Trhde, Eef1akmt3, Fam13b, Osbpl1a, Zmynd12, Ncapg, Fcrlb, Arhgap26, Uqcrc1, Fus, Slc66a1, Rbms1, Eno3, Rap1a, Ywhae, Gfm1, Mgat3, Scamp5, Ammecr1,
Rhoc, Dhrs3, Trap1, Cybb, Tprn, Fbxl22, AU040320, Ca9, Zfp652, Cox7c, Ddb2, Cyb5rl, Cabp7, Boc, Tmtc3, Dpm2, Scml4, Tcea2, Hibch, Myt1, Tuba1b, Plekhg4, Tafazzin, Slc66a2, Cdca7l,
Dnah12, Tmem94, Usp13, Wdr7, Tjp3, Zfp846, Ephb2, Slc41a1, Agmo, Ppp1r15b, Asic3, Wdr91, Ank2, Nme8, Marco, Lrrc23, Atp2b1, Mast2, Gmpr2, Cnbd1, Rnh1, Pld2, Prkdc, Tnni1, Gtf2h3,
Casc3, Btbd2, Mat2a, Ddx20, Adss2, Myo7b, Il12rb1, Nol8, Parp8, Prex1, Bmp6, Adh7, Cdcp1, Map4k3, Wdr62, Bora, Sfmbt1, Nars2, Wnk2, Ccar1, Plekhb2, Naa35, Ttk, Ccdc42, Sppl2b,
Abcb4, Rtf2, Fer, Plpp4, Pan2, Tnpo2, Tgfb1, Trappc9, Rpl3, Nphp4, Itgb5, Serpina3n, L3mbtl3, Ssr2, Acp1, Plekhh2, Slc25a14, Etl4, Dnm3, Rasa3, Cdk18, Trmt10c, Dip2c, Bcl2l14, Celf3,
Tlr5, Mrpl1, G6pc3, Plekha1, Pla2g15, Zcchc17, Crppa, Arfgef2, Clip4, Mtch1, Nedd9, Upf1, Hexa, Fam120a, H2-Oa, Adam19, Tmprss9, Gsap, Cntn3, Cdc27, Dclk3, Ppp4r3b, Hsd17b4, Mettl8, Syngr4,
Slc30a7, Cfb, Fars2, Spag6, Ppt1, Kdsr, Rab13, Retsat, Kmt5c, Vwa5a, Mocs2, Nlrc3, Exosc10, Mpp3, Cad, Ppp1r21, Alk, Zfp13, Rplp2, Iqgap3, Mylk, Ak4, Npc1, Cwf19l2, Cep350,
Pogz, Unkl, Pla2g6, Trio, Scn8a, Rpl6, Obscn, Zfp410, Cyb5b, Tbx2, Zfp317, Zfp560, Appl1, Ulk1, Unc50, Kif18a, Cyp4v3, Plxna3, Stxbp2, Zscan22, Siglecg, Stoml3, Cd1d1, Rassf1, Ubap2l,
Il15, Ncstn, Dgkd, Usp33, Polr2e, Chp2, Fam135b, Wdr25, Acad9, Slc35f3, Npm3, Macc1, Ncoa6, Fzr1, Alx3, Gpatch2, Tcirg1, Crnkl1, Thrap3, Zfyve16, Sh2d3c, Rngtt, Taf4b, Arnt2, Fam20a,
1700030J22Rik, Eif4b, Ilkap, Dnmbp, Itih4, Cln3, Pex7, Spata13, F2r, Klhl10, Rnft1, Spta1, Popdc2, Grin2d, Xpo5, Gnal, Ccdc92, Slco6c1, Rapgef1, Slc37a3, Igsf10, Ak7, Zyg11b, Gpsm2, Arsa,
9930012K11Rik, Sorl1, Cadm1, Gpr179, Mlph, Timp2, Dennd4c, Cass4, Sorbs3, Tacr1, Fmo4, Ints7, Yjefn3, Rabepk, Orc6, Smtnl1, Hdac1, Rsf1, Gtpbp4, Aars1, Cobl, Rbsn, Zup1, Plch1, Tspan6,
Stat2, Cdca2, Prrc2a, Pcsk7, Hsd17b11, Scyl2, Fam114a1, Usp28, Fhip1b, Ap2a1, Rab40b, Gak, Brsk1, Jam3, Gls, Dnaaf9, Prune2, Gzmm, Yeats2, Elmo3, Nos1, Ca7, Osbpl8, Card10, Sertad3,
Acacb, Tlcd5, Rab11b, Sfxn4, Gpbp1, Dennd3, Huwe1, Srf, Zfp207, Prdm15, Trabd, Serpinb5, Pno1, Trpm7, Tesmin, Baat, Pgm1, Ttll5, Cavin4, Zfp335, Trip12, Focad, Nisch, Pmfbp1, Adamtsl3,
Rnf138, Ribc1, Trf, Elmo1, Pkm, Kif11, Vrtn, Sfxn5, Vapa, Sema5b, Gpr107, Zfp217, Tmem145, Tacr2, Dennd2c, Cdc25a, Tm9sf1, Gnpda2, Sin3a, Hmcn1, Adamts12, Sgcz, Tcerg1, Fam135a, Wdr1,
Stra6, Nop56, Mycbp2, Cdh6, Nup155, Psmd11, Cbx5, Pias2, Tubd1, Kcnt2, Wdr13, Smarcal1, Ldb1, Acan, Mrpl10, Cfap92, Ephx2, Rerg, Uhmk1, Tbc1d17, Bicd2, Ncor1, Prmt7, Ttc5, Trim37,
Il1r2, Mthfd1, Ubash3a, Klhdc1, Sppl2a, Col14a1, Mybpc3, Phf12, Baz1a, Kpna3, Hdac8, Slc25a12, Snap91, Cdca5, Gucd1, Ncln, Tnip3, Dnajb12, Synj1, Rusc2, Coro1b, Fcgrt, Plce1, Chrnb3, Slc25a37,
Me2, Tsnaxip1, Cracd, Ntng1, Ivns1abp, Dhx30, Lrwd1, Csnk1d, Lsm14a, Kcnu1, C2cd2, Mlc1, Nlrp14, Nmt2, Veph1, Commd10, Mob3c, Elmod3, Pnlip, Colgalt2, Tbc1d15, Gjc2, Adgrb1, Zc3h7a, Acap1,
Serpinb2, Jhy, Fat1, Parvg, Dhx37, Ftcd, Nln, Ulk2, Nudcd3, Gemin5, Sla2, Tstd2, Irag2, Clstn3, Cyb5r2, Itga4, Otud7b, Mkln1, H2-Q1, Katnb1, Mcm5, Atp10a, Atosb, Dhx57, Plekho1,
Pstpip2, Fh1, Pilra, Macf1, Mtus1, Sdk1, Inpp5b, Nup37, Klc4, Serpine1, Spats2l, Kdm2a, Fbn2, Ttc21b, Abhd17a, Trpv2, Mia3, Ccn1, Sh3kbp1, Pnpla1, Xrcc6, Dctn4, Pgghg, Ociad2, Shq1,
Trpm8, Eef1a2, Ndc1, Slc16a3, Zfat, Rfx1, Tbc1d14, Cdk5rap2, Cd160, Slc1a1, Twsg1, Pi4k2b, Ifitm2, Leng1, Dnm1l, Snx21, Zfp418, Pdxdc1, Lmcd1, Chchd3, Lypla2, Sts, Nnmt, B3gnt4, Gnb1l,
Abca6, Ahnak, Zeb2, Top3b, Notch3, Acaa1b, Brpf3, Pdcd11, Mical1, Pcgf6, Tmx3, Wdr48, Tmem117, Septin14, Ssb, Trpc7, Celf1, Gfpt2, Cab39l, Ubxn11, Gpd2, Agt, Nlrp10, Ntn5, Cpsf7,
Mep1b, Ascc1, Pfkfb4, Phf21a, Patj, Abcb9, Arhgap22, Mrpl12, Pigu, Csf1r, Gk, Rit2, Trim30a, Arhgef10, Tbc1d2b, Lgals3bp, Mmd2, Zfp141, Tmem17, Tgfbr1, Matcap2, Tedc2, Kcnq4, Iars2, Helb,
Notch2, Acot11, Hydin, Ankrd17, Pnn, Ltbp2, Rap1gds1, Mast3, Gria3, Srpk2, Sat1, Slc5a9, Tsen54
